Organism: Xenopus laevis
Source: Gene Ontology annotations
Aspect: biological process
Evidence codes: IEA electronic annotation

Genes annotated directly (1):
- umps.L (uridine monophosphate synthetase L homeolog): acts upstream of or within, IEA

Further genes annotated to more specific terms (10):
upp1.L, uckl1b.S, uck1.S, upp2.L, uck2.S, uck2.L, cad.L, dhodh.L, uckl1.L, upp2.S

GO term: UMP biosynthetic process
The chemical reactions and pathways resulting in the formation of UMP, uridine monophosphate.
Identifier: GO:0006222
Synonyms: UMP anabolism; UMP biosynthesis; UMP formation; UMP synthesis
Parent terms: is a pyrimidine ribonucleoside monophosphate biosynthetic process; is a pyrimidine ribonucleotide biosynthetic process; is a UMP metabolic process
Child terms with annotated genes: 'de novo' UMP biosynthetic process (3); UMP salvage (8)
